Brugada syndrome 8
Homo sapiens, Rat Genome Database disease ontology annotations

A Brugada syndrome that has material basis in heterozygous mutation in the HCN4 gene on chromosome 15q24.

Identifier: DOID:0110225
Synonyms: BRGDA8
Parent terms: is a Brugada syndrome
Evidence codes: EXP inferred from experiment; IAGP association of genotype and phenotype

Genes annotated directly (2):
- HCN1 (hyperpolarization activated cyclic nucleotide gated potassium channel 1): IAGP from ClinVar PMID:25741868
- HCN4 (hyperpolarization activated cyclic nucleotide gated potassium channel 4): EXP from CTD; IAGP from OMIM; IAGP from ClinVar PMID:12750403; 20 more
